Compound: PD233207
Species: Homo sapiens
Database: Probes & Drugs

Targets (5):
- ALDH1A1 (aldehyde dehydrogenase 1 family member A1): biochemical pActivity 4.4
- FBXO3 (F-box protein 3): biochemical pActivity 4.8
- FFP: biochemical pActivity 4.1
- FTL (ferritin light chain): biochemical pActivity 4.45
- RORC (RAR related orphan receptor C): biochemical pActivity 6.55
